small molecule transport: decreased (D-glucose)
Saccharomyces cerevisiae S288C, Saccharomyces Genome Database phenotype annotations

Parent terms: is a small molecule transport: decreased

Genes whose perturbation gives this phenotype (8):
- VPS16 (tethering complex subunit VPS16): null, classical genetics, 2,4-dinitrophenol (0.3mM), reduction in uptake of fluorescent glucose mimic 2-NBDG during acid stress due to the disrupted pH g PMID:32670247; null, classical genetics, hydrogen chloride (120mM), reduction in uptake of fluorescent glucose mimic 2-NBDG during acid stress due to the disrupted pH g PMID:32670247; null, classical genetics, sodium fluoride (75mM), reduction in uptake of fluorescent glucose mimic 2-NBDG during acid stress due to the disrupted pH g PMID:32670247
- CHC1 (clathrin heavy chain): null, classical genetics, 2,4-dinitrophenol (0.3mM), reduction in uptake of fluorescent glucose mimic 2-NBDG during acid stress due to the disrupted pH g PMID:32670247; null, classical genetics, hydrogen chloride (120mM), reduction in uptake of fluorescent glucose mimic 2-NBDG during acid stress due to the disrupted pH g PMID:32670247; null, classical genetics, sodium fluoride (75mM), reduction in uptake of fluorescent glucose mimic 2-NBDG during acid stress due to the disrupted pH g PMID:32670247
- VMA11 (H(+)-transporting V0 sector ATPase subunit c'): null, classical genetics, 2,4-dinitrophenol (0.3mM), reduction in uptake of fluorescent glucose mimic 2-NBDG during acid stress in V-ATPase mutants due t PMID:32670247; null, classical genetics, hydrogen chloride (120mM), reduction in uptake of fluorescent glucose mimic 2-NBDG during acid stress in V-ATPase mutants due t PMID:32670247; null, classical genetics, sodium fluoride (75mM), reduction in uptake of fluorescent glucose mimic 2-NBDG during acid stress in V-ATPase mutants due t PMID:32670247
- VPS21 (Rab family GTPase VPS21): null, classical genetics, 2,4-dinitrophenol (0.3mM), reduction in uptake of fluorescent glucose mimic 2-NBDG during acid stress due to the disrupted pH g PMID:32670247; null, classical genetics, hydrogen chloride (120mM), reduction in uptake of fluorescent glucose mimic 2-NBDG during acid stress due to the disrupted pH g PMID:32670247; null, classical genetics, sodium fluoride (75mM), reduction in uptake of fluorescent glucose mimic 2-NBDG during acid stress due to the disrupted pH g PMID:32670247
- ATG1 (serine/threonine protein kinase ATG1): null, classical genetics, nitrogen starvation, ~30% decrease in glucose uptake during nitrogen starvation PMID:33397945
- SLA1 (cytoskeletal protein-binding protein SLA1): null, classical genetics, 2,4-dinitrophenol (0.3mM), reduction in uptake of fluorescent glucose mimic 2-NBDG during acid stress due to the disrupted pH g PMID:32670247; null, classical genetics, hydrogen chloride (120mM), reduction in uptake of fluorescent glucose mimic 2-NBDG during acid stress due to the disrupted pH g PMID:32670247; null, classical genetics, sodium fluoride (75mM), reduction in uptake of fluorescent glucose mimic 2-NBDG during acid stress due to the disrupted pH g PMID:32670247
- RVS161 (amphiphysin-like protein RVS161): null, classical genetics, 2,4-dinitrophenol (0.3mM), reduction in uptake of fluorescent glucose mimic 2-NBDG during acid stress due to the disrupted pH g PMID:32670247; null, classical genetics, hydrogen chloride (120mM), reduction in uptake of fluorescent glucose mimic 2-NBDG during acid stress due to the disrupted pH g PMID:32670247; null, classical genetics, sodium fluoride (75mM), reduction in uptake of fluorescent glucose mimic 2-NBDG during acid stress due to the disrupted pH g PMID:32670247
- VMA3 (H(+)-transporting V0 sector ATPase subunit c): null, classical genetics, 2,4-dinitrophenol (0.3mM), reduction in uptake of fluorescent glucose mimic 2-NBDG during acid stress in V-ATPase mutants due t PMID:32670247; null, classical genetics, hydrogen chloride (120mM), reduction in uptake of fluorescent glucose mimic 2-NBDG during acid stress in V-ATPase mutants due t PMID:32670247; null, classical genetics, sodium fluoride (75mM), reduction in uptake of fluorescent glucose mimic 2-NBDG during acid stress in V-ATPase mutants due t PMID:32670247
